Organism: Macaca mulatta
Source: Gene Ontology annotations
Aspect: biological process
Evidence codes: IEA electronic annotation

Genes annotated directly (1):
- DLL1 (delta like canonical Notch ligand 1): involved in, IEA

GO term: Notch signaling pathway involved in arterial endothelial cell fate commitment
The series of molecular signals initiated by binding of an extracellular ligand to a Notch receptor on the surface of the target cell and contributing to the commitment of a cell to an arterial endothelial cell fate.
Identifier: GO:0060853
Synonyms: Notch signalling pathway involved in arterial endothelial cell fate commitment
Parent terms: is a Notch signaling pathway; part of arterial endothelial cell fate commitment
